C14orf104
Homo sapiens, Enrichr library BioPlex 2017

Set type: proteins that physically interact with the named protein or belong to its complex
Resource: http://bioplex.hms.harvard.edu/

Genes (62):
DPP6 DPYSL3 PHYHIPL GNAQ PLXNA4 NDRG4 LASP1 RAB3A HPCA CYRIB L1CAM GNAO1 NCAM1 STXBP1 DCX SYN1 MAPRE2 SYN2 GPM6A DNM1L CNTN1 CRMP1 ALS2 DPYSL2 GRIA2
CAMK2A ATP6V1C1 CALB2 SNCA H2BC13 SNAP25 STX1B MEMO1 CDH13 DEFA5 NFATC1 MACROH2A2 SNAP91 ARL8B RAB6B MAPT ALOXE3 ATP4A UBE3D SEPTIN3 NCALD KLHDC2 STX1A SNCB NAPB
LSAMP CAMK2B DNM1 DCLK1 VSNL1 GNG2 EPB41L1 DPYSL5 HPCAL4 ANK2 CAMKV SYT1
